N-terminal protein amino acid propionylation
Saccharomyces cerevisiae S288C, Gene Ontology annotations

The propionylation of the N-terminal amino acid of proteins.

Identifier: GO:0061606
Parent terms: is a post-translational protein modification
Aspect: biological process
Evidence codes: IMP mutant phenotype

Genes annotated directly (1):
- ARD1 (peptide alpha-N-acetyltransferase complex A subunit ARD1): involved in, IMP PMID:23043182
